Organism: Homo sapiens
Source: Probes & Drugs

Targets (7):
- HTR3A (5-hydroxytryptamine receptor 3A): biochemical pActivity 8.74
- ITGB3 (integrin subunit beta 3): cellular pActivity 5.97
- HTR3E (5-hydroxytryptamine receptor 3E): biochemical pActivity 8.74
- HTR3B (5-hydroxytryptamine receptor 3B): biochemical pActivity 8.74
- HTR3C (5-hydroxytryptamine receptor 3C): biochemical pActivity 8.74
- HTR3D (5-hydroxytryptamine receptor 3D): biochemical pActivity 8.74
- ITGAV (integrin subunit alpha V): cellular pActivity 5.97

Compound: PD129924
